# ocular cancer

Organism: Homo sapiens
Source: DISEASES (Jensen lab), knowledge channel; confidence from 1 to 5

A sensory system cancer located in the eye that is characterized by uncontrolled cellular proliferation in the eye.

Genes annotated directly (3):
- AADAC (arylacetamide deacetylase): confidence 5, MedlinePlus
- MYCN (MYCN proto-oncogene, bHLH transcription factor): confidence 5, MedlinePlus
- RB1 (RB transcriptional corepressor 1): confidence 5, MedlinePlus

Identifier: DOID:2174
Synonyms: cancer of eye; cancer of the eye; eye cancer; eye cancers; malignant eye neoplasm
Parent terms: is a sensory system cancer; is a Eye Neoplasms
Child terms with annotated genes: retinal cancer (3)
